PD231590
Homo sapiens, Probes & Drugs

Targets (9):
- MEN1 (menin 1): biochemical pActivity 4.4
- FFP: biochemical pActivity 4.25
- NPSR1 (neuropeptide S receptor 1): biochemical pActivity 5.4
- LMNA (lamin A/C): biochemical pActivity 5.85
- KMT2A (lysine methyltransferase 2A): biochemical pActivity 4.4
- MAPT (microtubule associated protein tau): biochemical pActivity 4.6
- TGR: biochemical pActivity 4.4
- GAA (alpha glucosidase): biochemical pActivity 4.95
- FBXO3 (F-box protein 3): biochemical pActivity 4.8
